Kinase: FGFR1/Fgfr1
Species: Rattus norvegicus
Database: PTMsigDB
Category: kinase substrate sites curated by PhosphoSitePlus

Substrates and sites (1):
- Fgfr1 (Fibroblast growth factor receptor 1): Y683; Y560; Y584; Y673; Y561; Y637; Y608
